Organism: Homo sapiens
Source: Enrichr library PanglaoDB Augmented 2021
Set type: marker genes of a cell type
Resource: https://panglaodb.se/

Genes (222):
ACTL7A ACTL7B ACTL9 ACTRT2 ACYP1 ADAD1 ADAM30 ADAM6 AKAP4 AQP11 ASB17 ATL3 BANF2 BCL2L14 BOD1L2 BRCA1 C10orf120 C16orf78 C16orf82 C2orf78 CABS1 CALR3 CAMK4 CATSPERD CATSPERZ
CBY2 CCDC138 CCDC30 CCDC54 CCDC91 CCER1 CCT8L2 CDRT4 CETN1 CHEK1 CIMIP4 COX6B2 COX7B2 COX8C CREB3L4 CREB5 CREM CRISP2 CST8 CST9L CYLC1 DAZL DDX4 DEPDC4 DKKL1
DMC1 DMRT1 DMRTB1 DNAAF1 DNAH3 DNAH6 DNAJB3P DNAJB8 DYNLT1 EFCAB10 EFCAB11 EGFR EGR4 FABP9 FAM229A FAM47B FHL5 FKBP6 FSCB GALNTL5 GAPDHS GARIN3 GARIN5A GCNA GGNBP1
GK2 GSG1 GSTT4 GTSF1 H1-7 H2AB1 HASPIN HDGFL1 HMGB4 HOOK1 HSPB9 IQCF1 IQCF3 IRGC KIAA2012 KIF2B LDHC LELP1 LRRC18 LRRC46 LRRC57 MAEL MAGEA4 MARCHF11 MDN1
MEIG1 MEIOC MGAT4D MKI67 MLF1 MLH3 MORN5 MOV10L1 MRPL14 MS4A5 MYO1D NEK2 NR6A1 NUP210P1 NUPR2 ODF1 ODF2 OOSP2 OR2H1 OR4M1 OSBP2 OTUB2 PARN PDCL2 PDHA2
PGAM2 PGK2 PHF13 PHF7 PIWIL2 PLAAT5 POTEA POU5F1 PPP3R2 PRKACG PRM1 PRM2 PRM3 PRNT PRPS1L1 PRR30 RBAKDN RNASE11 RNF151 ROPN1 ROPN1L RSBN1L RSPH1 SCP2D1 SLC25A31
SLFNL1 SMC1B SMCP SMIM24 SNX33P1 SOHLH1 SORD SPA17 SPACA1 SPAG6 SPANXN2 SPATA12 SPATA16 SPATA17 SPATA18 SPATA19 SPATA20 SPATA24 SPATA3 SPATA31D1 SPATA31D3 SPATA31D4 SPATA31D5P SPATA33 SPATA4
SPATA46 SPINK2 SPO11 SPZ1 SSX3 STRA8 STX11 SUN5 SYCP1 TAF7L TBC1D21 TCP11 TEKT1 TEKTL1 TESMIN TEX101 TEX13A TEX15 TEX35 TFAP2C TMCO2 TMCO5A TMEM202 TMEM247 TMEM53
TNP1 TNP2 TOPAZ1 TPD52L3 TPPP2 TRIM42 TSACC TSKS TSSK1B TSSK2 TSSK3 TSSK6 TULP2 UBE3D UBQLN3 WDR5 WDR87 XRCC2 ZAR1 ZMYND19 ZNRF4 ZPBP2

Set: Germ Cells
